GO term: L-lysine catabolic process
Species: Candida albicans SC5314
Database: Gene Ontology annotations
Description: The chemical reactions and pathways resulting in the breakdown of L-lysine.
Identifier: GO:0019477
Synonyms: L-lysine breakdown; L-lysine catabolism; L-lysine degradation
Parent terms: is a amino acid catabolic process; is a proteinogenic amino acid catabolic process
Aspect: biological process
Evidence codes: IMP mutant phenotype

Genes annotated directly (2):
- ARO8 (bifunctional 2-aminoadipate transaminase/aromatic-amino-acid:2-oxoglutarate transaminase): acts upstream of or within, IMP PMID:29199101
- ARO9 (aromatic-amino-acid:2-oxoglutarate transaminase): acts upstream of or within, IMP PMID:29199101
